GOBP_HEART_FORMATION
Homo sapiens, MSigDB 2026.2.Hs, GO biological process

heart formation

Exact source: GO:0060914

Members (23):
BMP2, BMP4, DKK1, EMP2, FOLR1, FOXH1, GATA5, HAND2, ISL1, LEMD2, LRP2, MEF2C, MESP1, MIR20A, NOTCH1, PIM1, POU5F1, RBM20, ROBO1, ROBO2, SOX17, WNT11, WNT5A
